GO term: gene expression involved in extracellular matrix organization
Species: Drosophila melanogaster
Database: Gene Ontology annotations
Description: Any gene expression that is involved in extracellular matrix organization. Gene expression includes both transcription to produce an RNA transcript, and the translation of that mRNA into protein. Protein maturation is included in gene expression when required to form an active form of a product from an inactive precursor form.
Identifier: GO:1901148
Synonyms: expression of extracellular matrix proteins
Parent terms: is a gene expression; part of extracellular matrix organization
Aspect: biological process
Evidence codes: IMP mutant phenotype

Genes annotated directly (1):
- ich (ichor): involved in, IMP PMID:29309404
